# sequence-specific DNA binding, bending

Organism: Homo sapiens
Source: Gene Ontology annotations
Aspect: molecular function
Evidence codes: EXP inferred from experiment

The activity of binding selectively and non-covalently to DNA in a sequence-specific manner and distorting the original structure of DNA, typically a straight helix, into a bend, or increasing the bend if the original structure was intrinsically bent due to its sequence.

Complexes and other annotated entities (1):
- c-Myb-C/EBPbeta complex: enables, EXP PMID:11792321

Identifier: GO:0044374
Synonyms: DNA bending involving sequence-specific DNA binding
Parent terms: is a DNA binding, bending; is a sequence-specific double-stranded DNA binding
